Uncombable Hair Syndrome 2
Rattus norvegicus, Rat Genome Database disease ontology annotations

A condition characterized by silvery, blond, or straw-colored scalp hair that is dry, frizzy, and wiry, has a characteristic sheen, stands away from the scalp in multiple directions, and is impossible to comb. (OMIM)

Identifier: DOID:9001368
Synonyms: UHS2
Parent terms: is a Uncombable Hair Syndrome
Evidence codes: ISO sequence orthology

Genes annotated directly (1):
- Tgm3 (transglutaminase 3): ISO from OMIM; ISO from ClinVar PMID:28492532
